# respiratory metabolism: absent

Organism: Saccharomyces cerevisiae S288C
Source: Saccharomyces Genome Database phenotype annotations

Growth with energy derived from respiration; growth on a non-fermentable carbon source. Examples of non-fermentable carbon sources include glycerol, ethanol, and lactate.

Genes whose perturbation gives this phenotype (14):
- QCR7 (ubiquinol--cytochrome-c reductase subunit 7): null, classical genetics PMID:2540976
- MIP1 (DNA-directed DNA polymerase gamma MIP1): reduction of function, classical genetics PMID:16491467
- RSM23 (mitochondrial 37S ribosomal protein mS29 RSM23): null, classical genetics, glycerol carbon source PMID:10029993
- COQ8 (protein kinase COQ8): null, classical genetics PMID:1648478
- SHM1 (glycine hydroxymethyltransferase SHM1): reduction of function, classical genetics PMID:1100397
- PET309 (Pet309p): reduction of function, classical genetics, glycerol/ethanol PMID:18039654
- SAM50 (SAM complex subunit SAM50): conditional, classical genetics, nonfermentable carbon source (lactate) PMID:14699090
- TOM70 (protein channel TOM70): null, classical genetics, nonfermentable carbon source (YPEG) | elevated temperature ( PMID:6321150
- VMA9 (H(+)-transporting V0 sector ATPase subunit e): null, classical genetics PMID:14970230
- IBA57 (Iba57p): null, classical genetics PMID:18086897; null, classical genetics, mitochondrial oxygen consumption rates are negligible; respiration is fully inhibited in both the co PMID:29343425
- MIM1 (Mim1p): null, classical genetics, nonfermentable medium PMID:15326197
- RIP1 (ubiquinol--cytochrome-c reductase catalytic subunit RIP1): null, classical genetics, mitochondrial oxygen consumption rates are negligible; respiration is fully inhibited in both couple PMID:29343425
- SAM37 (SAM complex subunit SAM37): null, classical genetics, elevated temperature (37°C) PMID:7991567
- UBP8 (ubiquitin-specific protease UBP8): null, classical genetics, glucose (0.25%), oxygen consumption rate is negligible on non-fermentatable low glucose PMID:27741413; null, classical genetics, YP-glucose (0.25%), inefficient oxygen consumption in the null mutant relative to wt in non-fermentative low glucose PMID:30077637

Further genes annotated to more specific terms (2):
- EXO5 (Exo5p)
- NAM2 (leucine--tRNA ligase NAM2)

Child terms with annotated genes: respiratory metabolism: absent (glycerol) (2)
